Gene set: MP:0004851 increased testis weight
Species: Mus musculus
Database: Enrichr library MGI Mammalian Phenotype 2017
Set type: genes associated with a phenotype

Genes (16):
Aqp8, Chst8, Csf1, Dkkl1, Fmr1, Gstk1, Inha, Lgr4, Nos2, Plcb1, PTPRVP, Safb2, Slc14a1, Slc14a2, Tbc1d4, Timp1
